blood vessel endothelial cell fate specification (GO:0097101)
Danio rerio, FishEnrichr library GO Biological Process GeneRIF Predicted zscore

Set type: genes predicted for the term from their co-expression with genes already linked to it

Genes (78):
ackr3b, acvrl1, ajuba, amotl2a, aqp1a.1, ascl1a, cav1, ccdc80, cdh2, cdh5, cdkn1ca, cemip2, cldn5a, crabp2a, creb3l2, crip2, dla, dlc, dll4, dusp6, ednraa, egf, egfl7, ehd1b, eng,
ephb4b, esama, etsrp, flt1, flt4, foxa2, foxc1a, foxc1b, frem1b, gadd45ab, gas6, gli2a, gpc4, hes1, hey2, hoxc9a, hoxd4a, id1, il4r.1, jam3b, jdp2b, kdrl, klf6a, loxl3b, mdka,
mmp14b, msna, net1, pard6gb, pitx3, plod1a, qkia, rasl11b, robo4, rpl22, rpl36, rps19, s1pr1, septin9a, sfrp5, shhb, slit3, smad1, sox18, sox7, sparc, spry4, stab2, tbx2b, tie1,
tmem88a, wls, yap1
